Compound: blinatumomab
Species: Homo sapiens
Database: DrugCentral

Targets (4):
- CD19 (CD19 molecule): antibody binding; mechanism of action; pKd 9; surface antigen
- CD3E (CD3 epsilon subunit of T-cell receptor complex): antibody binding; mechanism of action; pKd 7; surface antigen
- CD3D (CD3 delta subunit of T-cell receptor complex): antibody binding; mechanism of action; pKd 7; surface antigen
- CD3G (CD3 gamma subunit of T-cell receptor complex): antibody binding; mechanism of action; pKd 7; surface antigen
